Set: LINC02159
Species: Homo sapiens
Database: Enrichr library lncHUB lncRNA Co-Expression
Set type: genes whose expression correlates most with the named gene across public RNA-seq samples
Resource: https://amp.pharm.mssm.edu/lnchub/

Genes (100):
- ABTB3 (ankyrin repeat and BTB domain containing 3)
- ACOT2 (acyl-CoA thioesterase 2)
- ACSM3 (acyl-CoA synthetase medium chain family member 3)
- ACSS1 (acyl-CoA synthetase short chain family member 1)
- ATP5IF1 (ATP synthase inhibitory factor subunit 1)
- ATP5MC3 (ATP synthase membrane subunit c locus 3)
- ATP5PO (ATP synthase peripheral stalk subunit OSCP)
- C11orf16 (chromosome 11 open reading frame 16)
- C4orf50 (chromosome 4 open reading frame 50)
- CALML3 (calmodulin like 3)
- CASR (calcium sensing receptor)
- CBY2 (chibby family member 2)
- CCDC171 (coiled-coil domain containing 171)
- CCDC28B (coiled-coil domain containing 28B)
- CCL25 (C-C motif chemokine ligand 25)
- CDH16 (cadherin 16)
- CDH24 (cadherin 24)
- CDK16 (cyclin dependent kinase 16)
- CLEC1A (C-type lectin domain family 1 member A)
- COX5B (cytochrome c oxidase subunit 5B)
- COX7B (cytochrome c oxidase subunit 7B)
- CPXM2 (carboxypeptidase X, M14 family member 2)
- CST3 (cystatin C)
- CTSV (cathepsin V)
- CYS1 (cystin 1)
- DEFB1 (defensin beta 1)
- DNAJC11 (DnaJ heat shock protein family (Hsp40) member C11)
- EMX1 (empty spiracles homeobox 1)
- EPHA1 (EPH receptor A1)
- ERICH1 (glutamate rich 1)
- ESRRB (estrogen related receptor beta)
- EYA2 (EYA transcriptional coactivator and phosphatase 2)
- FAM240C (family with sequence similarity 240 member C)
- FECH (ferrochelatase)
- FOLR1 (folate receptor alpha)
- FOLR3 (folate receptor gamma)
- FOXN1 (forkhead box N1)
- FSHB (follicle stimulating hormone subunit beta)
- FXYD2 (FXYD domain containing ion transport regulator 2)
- FXYD6-FXYD2 (FXYD6-FXYD2 readthrough)
- GABRA5 (gamma-aminobutyric acid type A receptor subunit alpha5)
- GGA2 (golgi associated, gamma adaptin ear containing, ARF binding protein 2)
- GGT6 (gamma-glutamyltransferase 6)
- GUCY2F (guanylate cyclase 2F, retinal)
- HDDC2 (HD domain containing 2)
- HOXD8 (homeobox D8)
- IDH2 (isocitrate dehydrogenase (NADP(+)) 2)
- IFI27 (interferon alpha inducible protein 27)
- IFI30 (IFI30 lysosomal thiol reductase)
- KCNIP3 (potassium voltage-gated channel interacting protein 3)
- KCNJ1 (potassium inwardly rectifying channel subfamily J member 1)
- KCTD1 (potassium channel tetramerization domain containing 1)
- KLK1 (kallikrein 1)
- KRT32 (keratin 32)
- LRTM2 (leucine rich repeat transmembrane protein 2)
- M1AP (meiosis 1 associated protein)
- MECOM (MDS1 and EVI1 complex locus)
- MEIG1 (meiosis/spermiogenesis associated 1)
- MMP24OS (MMP24 opposite strand)
- NARS1 (asparaginyl-tRNA synthetase 1)
- NDUFA1 (NADH:ubiquinone oxidoreductase subunit A1)
- NEURL2 (neuralized E3 ubiquitin protein ligase 2)
- OLR1 (oxidized low density lipoprotein receptor 1)
- OXCT1 (3-oxoacid CoA-transferase 1)
- PAX1 (paired box 1)
- PDHA1 (pyruvate dehydrogenase E1 subunit alpha 1)
- PITHD1 (PITH domain containing 1)
- PLA2G4F (phospholipase A2 group IVF)
- PLCD4 (phospholipase C delta 4)
- PLEKHD1 (pleckstrin homology and coiled-coil domain containing D1)
- PROM2 (prominin 2)
- PSG4 (pregnancy specific beta-1-glycoprotein 4)
- PSMB11 (proteasome subunit beta 11)
- PTGER3 (prostaglandin E receptor 3)
- PTGFR (prostaglandin F receptor)
- PTH1R (parathyroid hormone 1 receptor)
- RGS14 (regulator of G protein signaling 14)
- RHBDL1 (rhomboid like 1)
- RIGI (RNA sensor RIG-I)
- S100A14 (S100 calcium binding protein A14)
- SERPINA5 (serpin family A member 5)
- SGPP1 (sphingosine-1-phosphate phosphatase 1)
- SH2D2A (SH2 domain containing 2A)
- SLCO5A1 (solute carrier organic anion transporter family member 5A1)
- SPACA1 (sperm acrosome associated 1)
- SPP1 (secreted phosphoprotein 1)
- STX6 (syntaxin 6)
- TBATA (thymus, brain and testes associated)
- TMEM52B (transmembrane protein 52B)
- TMEM72 (transmembrane protein 72)
- TMEM86A (transmembrane protein 86A)
- TP53AIP1 (tumor protein p53 regulated apoptosis inducing protein 1)
- TPD52L1 (TPD52 like 1)
- TRIM50 (tripartite motif containing 50)
- TSPAN33 (tetraspanin 33)
- TXLNA (taxilin alpha)
- UBA1 (ubiquitin like modifier activating enzyme 1)
- UXS1 (UDP-glucuronate decarboxylase 1)
- VWA7 (von Willebrand factor A domain containing 7)
- ZNF503 (zinc finger protein 503)
